PMC3470785-NIHMS377161-supplement-3.pdf-35-CDX2 CDX2
Homo sapiens, Enrichr library Rummagene transcription factors

Study: PMC3470785
Set type: gene sets mined from supplementary tables of open-access papers
Resource: https://rummagene.com/

Genes (44):
- ANGEL1 (angel homolog 1)
- AQP12A (aquaporin 12A)
- AQP12B (aquaporin 12B)
- ATN1 (atrophin 1)
- CER1 (cerberus 1, DAN family BMP antagonist)
- CLCN7 (Cl-/H+ antiporter 7)
- CSNK1E (casein kinase 1 epsilon)
- DCAF8 (DDB1 and CUL4 associated factor 8)
- DLX3 (distal-less homeobox 3)
- ENC1 (ectodermal-neural cortex 1)
- FAM107A (family with sequence similarity 107 member A)
- FAM20B (FAM20B glycosaminoglycan xylosylkinase)
- FBXL8 (F-box and leucine rich repeat protein 8)
- FEN1 (flap structure-specific endonuclease 1)
- GALP (galanin like peptide)
- GAPDHS (glyceraldehyde-3-phosphate dehydrogenase, spermatogenic)
- GGT1 (gamma-glutamyltransferase 1)
- GGT2P (gamma-glutamyltransferase 2, pseudogene)
- GGT3P (gamma-glutamyltransferase 3 pseudogene)
- GGTLC1 (gamma-glutamyltransferase light chain 1)
- GGTLC2 (gamma-glutamyltransferase light chain 2)
- GGTLC3 (gamma-glutamyltransferase light chain family member 3)
- GPHN (gephyrin)
- LOX (lysyl oxidase)
- MYH7 (myosin heavy chain 7)
- NAIP (NLR family apoptosis inhibitory protein)
- NANS (N-acetylneuraminate synthase)
- NDUFB8 (NADH:ubiquinone oxidoreductase subunit B8)
- NEGR1 (neuronal growth regulator 1)
- PDE10A (phosphodiesterase 10A)
- PEX13 (peroxisomal biogenesis factor 13)
- RALY (RALY heterogeneous nuclear ribonucleoprotein)
- RSAD1 (radical S-adenosyl methionine domain containing 1)
- SLC17A5 (solute carrier family 17 member 5)
- SPOP (speckle type BTB/POZ protein)
- TMC4 (transmembrane channel like 4)
- TMEM97 (transmembrane protein 97)
- TPTEP2-CSNK1E (TPTEP2-CSNK1E readthrough)
- TSNAX (translin associated factor X)
- UNG (uracil DNA glycosylase)
- USP8 (ubiquitin specific peptidase 8)
- XCR1 (X-C motif chemokine receptor 1)
- YAP1 (Yes1 associated transcriptional regulator)
- ZNF213 (zinc finger protein 213)
